glutamine-tRNA ligase activity
Rattus norvegicus, Gene Ontology annotations

Catalysis of the reaction: ATP + L-glutamine + tRNA(Gln) = AMP + diphosphate + L-glutaminyl-tRNA(Gln).

Identifier: GO:0004819
Synonyms: glutaminyl-tRNA synthetase activity
Parent terms: is a aminoacyl-tRNA ligase activity
Aspect: molecular function
Evidence codes: IBA biological aspect of ancestor; IEA electronic annotation; ISO sequence orthology; ISS sequence or structural similarity

Genes annotated directly (2):
- Lars1 (leucyl-tRNA synthetase 1): enables, ISO
- Qars1 (glutaminyl-tRNA synthetase 1): enables, IEA; ISS; IBA; ISO
